# PID_AMB2_NEUTROPHILS_PATHWAY

Organism: Rattus norvegicus
Source: MSigDB C2, Enrichment Map gene sets
Note: members projected from human orthologs

Genes (37):
- Mmp9 (matrix metallopeptidase 9)
- Selplg (selectin P ligand)
- Thy1 (Thy-1 cell surface antigen)
- Icam1 (intercellular adhesion molecule 1)
- Itgb2 (integrin subunit beta 2)
- Myh2 (myosin heavy chain 2)
- Hck (HCK proto-oncogene, Src family tyrosine kinase)
- Blk (BLK proto-oncogene, Src family tyrosine kinase)
- Yes1 (YES proto-oncogene 1, Src family tyrosine kinase)
- Fyn (FYN proto-oncogene, Src family tyrosine kinase)
- Il6 (interleukin 6)
- Mst1r (macrophage stimulating 1 receptor)
- Lck (LCK proto-oncogene, Src family tyrosine kinase)
- Plau (plasminogen activator, urokinase)
- Src (SRC proto-oncogene, non-receptor tyrosine kinase)
- Apob (apolipoprotein B)
- Lrp1 (LDL receptor related protein 1)
- Nfkb1 (nuclear factor kappa B subunit 1)
- Ccn2 (cellular communication network factor 2)
- Plg (plasminogen)
- Tln1 (talin 1)
- Akt1 (AKT serine/threonine kinase 1)
- Mmp2 (matrix metallopeptidase 2)
- Itgam (integrin subunit alpha M)
- Lyn (LYN proto-oncogene, Src family tyrosine kinase)
- Prkcz (protein kinase C, zeta)
- Selp (selectin P)
- Fgr (FGR proto-oncogene, Src family tyrosine kinase)
- Jam3 (junctional adhesion molecule 3)
- Mst1 (macrophage stimulating 1)
- Rhoa (ras homolog family member A)
- Tnf (tumor necrosis factor)
- Rap1a (RAP1A, member of RAS oncogene family)
- Plat (plasminogen activator, tissue type)
- Ager (advanced glycosylation end product-specific receptor)
- Jam2 (junctional adhesion molecule 2)
- Rap1b (RAP1B, member of RAS oncogene family)
